# phosphatidylinositol phosphorylation (GO:0046854)

Organism: Danio rerio
Source: FishEnrichr library GO Biological Process GeneRIF
Set type: genes linked to the term through PubMed papers that mention both

Genes (9):
- cdk2 (cyclin dependent kinase 2)
- egfra (epidermal growth factor receptor a (erythroblastic leukemia viral (v-erb-b) oncogene homolog, avian))
- flt1 (fms related receptor tyrosine kinase 1)
- igf1 (insulin like growth factor 1)
- lypd6 (LY6/PLAUR domain containing 6)
- mapk1 (mitogen-activated protein kinase 1)
- mapk3 (mitogen-activated protein kinase 3)
- pip5k1aa (phosphatidylinositol-4-phosphate 5-kinase, type I, alpha, a)
- wnk1b (WNK lysine deficient protein kinase 1b)
